transcription coactivator binding
Saccharomyces cerevisiae S288C, Gene Ontology annotations

Binding to a transcription coactivator, a protein involved in positive regulation of transcription via protein-protein interactions with transcription factors and other proteins that positively regulate transcription. Transcription coactivators do not bind DNA directly, but rather mediate protein-protein interactions between activating transcription factors and the basal transcription machinery.

Identifier: GO:0001223
Parent terms: is a transcription coregulator binding
Aspect: molecular function
Evidence codes: IPI physical interaction

Genes annotated directly (1):
- FHL1 (Fhl1p): enables, IPI with IFH1 (has input IFH1) PMID:15620355
